Pcbd1 (pterin 4 alpha carbinolamine dehydratase/dimerization cofactor of hepatocyte nuclear factor 1 alpha (TCF1) 1)
Mus musculus, RegNetwork

Targets (20):
Asb3 Pawr Srebf1 Polr1a Brpf1 Asb15 Hnf1a Pah Cers2 Zfp36l1 Zdhhc13 Pcbd1 Pcbd2 Qdpr Ercc8 Tle6 Bard1 Hnf1b Chd4 Zfp110
